# cellular response to toxic substance

Organism: Mus musculus
Source: Gene Ontology annotations
Aspect: biological process
Evidence codes: IDA direct assay; IEA electronic annotation; IMP mutant phenotype; ISO sequence orthology

Any process that results in a change in state or activity of a cell (in terms of movement, secretion, enzyme production, gene expression, etc.) as a result of a toxic stimulus.

Genes annotated directly (7):
- Edn1 (endothelin 1): involved in, IDA PMID:30990108; IMP PMID:30990108; IEA; ISO PMID:30990108
- Ednra (endothelin receptor type A): involved in, IDA PMID:30990108; IMP PMID:30990108; ISO PMID:30990108
- Pink1 (PTEN induced putative kinase 1): involved in, IMP (has input 1-methyl-4-phenyl-1,2,3,6-tetrahydropyridine) PMID:22511790
- Prkn (parkin RBR E3 ubiquitin protein ligase): involved in, IDA PMID:12628165; IEA; ISO
- Oprd1 (opioid receptor, delta 1): involved in, IEA; ISO
- Abtb2 (ankyrin repeat and BTB domain containing 2): acts upstream of or within, IMP PMID:24076025
- Trpa1 (transient receptor potential cation channel, subfamily A, member 1): involved in, IDA PMID:30990108; IMP PMID:30990108; ISO PMID:30990108

Genes annotated directly: involved in, ISO (6):
Ahr, Cyp1b1, Kcnc2, Mapk1, Mapk3, Ppp1r9a

Further genes annotated to more specific terms (125):
Abcb6 Adh4 Adh5 Adk Aifm2 Akr1a1 Aldh1a1 Aldh1a7 Aldh2 Aldh3a1 Alox5ap Ambp Apoa4 Apoe Apom Aqp8 Atp7a Atp7b Cat Ccs Cers1 Clic1 Clybl Cp Cygb
Duox2 Epx Esd Fabp1 Fancc Gatd1 Glo1 Gpx1 Gpx2 Gpx3 Gpx4 Gpx5 Gpx6 Gpx7 Gpx8 Gsr Gsta1 Gsta2 Gsta3 Gsta5 Gstk1 Gstm5 Gstm7 Gsto1 Gsto2
Gstp1 Gstp2 Gstp3 Gstt1 Gstt2 Gstz1 Hagh Haghl Hba-a1 Hbb-b1 Hbb-b2 Hbb-bh2 Lancl1 Lpo Ltc4s Mapda Mb Mgst1 Mgst2 Mgst3 Mpo Mt3 Mtarc1 Mtarc2 Nnt
Nos3 Nqo1 Nxn Park7 Pgp Pim1 Pnkd Prdx1 Prdx2 Prdx3 Prdx4 Prdx5 Prdx6 Prdx6b Prxl2a Ptges Ptgs1 Ptgs2 Pxdn Rab29 Rab40b Rdh11 Rdh12 Selenos Selenot
Sesn1 Sesn2 Slc11a1 Slc22a1 Slc22a2 Slc22a3 Slc29a4 Slc39a8 Sod1 Sod2 Sod3 Srxn1 Sucla2 Suclg1 Tpo Trp53inp1 Tst Txn1 Txndc17 Txndc2 Txnrd1 Txnrd2 Txnrd3 Ubiad1 Upk3bl

Identifier: GO:0097237
Parent terms: is a response to toxic substance; is a cellular response to chemical stimulus
Child terms with annotated genes: cellular response to mycotoxin (1); cellular detoxification (124)
